# CAFFEINE CONSUMPTION FROM COFFEE OR TEA

Organism: Homo sapiens
Source: Enrichr library GWAS Catalog 2025
Set type: genes mapped to variants associated with a trait
Resource: https://www.ebi.ac.uk/gwas

Genes (46):
ABCG2, ADCY2, ADORA2A, AHR, ARL6IP1, ATXN2, BDNF, CBX1, CENPW, CERS2, CHADL, CTSS, CYP1A1, CYP26A1, CYP2A6, DOCK3, FOXO3, GCKR, GOLPH3L, HACD2, HORMAD1, LINGO1, MC4R, MLXIPL, NCAM1,
NPAS1, PCMTD2, PDE1C, PEX7, POR, POU3F2, PPP1R3B, PTPRJ, RABGAP1L, RANGAP1, REEP3, RORA, RPS15A, SAMHD1, SETDB1, SLC35D3, SPRN, STYXL1, TET2, TMEM160, XRN1
